GO Biological Process Annotations 2015
Organism: Homo sapiens
Source: Harmonizome

## metanephric proximal straight tubule development
The process whose specific outcome is the progression of the metanephric proximal straight tubule over time, from its formation to the mature structure. The metanephric proximal straight tubule is the part of the metanephric descending limb that extends from the metanephric proximal convoluted tubule to the metanephric descending thin tubule. (Gene Ontology, GO_0072230)
Genes: AQP1

## regulation of nlrp3 inflammasome complex assembly
Any process that modulates the frequency, rate or extent of NLRP3 inflammasome complex assembly. (Gene Ontology, GO_1900225)
Genes: ATAT1, EIF2AK2, SIRT2

## regulation of calcium-transporting atpase activity
Any process that modulates the frequency, rate or extent of calcium-transporting ATPase activity. (Gene Ontology, GO_1901894)
Genes: PLN, RYR2, SLN, TLR9

## positive regulation of oocyte development
Any process that increases the rate or extent of the process whose specific outcome is the progression of an oocyte over time, from initial commitment of the cell to its specific fate, to the fully functional differentiated cell. (Gene Ontology, GO_0060282)
Genes: AURKA, PDE3A, PDE5A, SIRT2

## pentose-phosphate shunt, oxidative branch
The branch of the pentose-phosphate shunt which involves the oxidation of glucose 6-P and produces ribulose 5-P, reduced NADP+ and carbon dioxide (CO2). (Gene Ontology, GO_0009051)
Genes: G6PD, PGD, PGLS

## methyl-branched fatty acid metabolic process
The chemical reactions and pathways involving methyl-branched fatty acids, aliphatic monocarboxylic acids with methyl branches on the main chain. (Gene Ontology, GO_0097089)
Genes: PHYH, SLC27A2

## response to high density lipoprotein particle
Any process that results in a change in state or activity of a cell or an organism (in terms of movement, secretion, enzyme production, gene expression, etc.) as a result of a high density lipoprotein particle stimulus. (Gene Ontology, GO_0055099)
Genes: ABCG1, ADAM17, CCL2

## fatty-acyl-coa catabolic process
The chemical reactions and pathways resulting in the breakdown of a fatty-acyl-CoA, any derivative of coenzyme A in which the sulfhydryl group is in thiolester linkage with a fatty-acyl group. (Gene Ontology, GO_0036115)
Genes: ACOT7, MLYCD

## pyrimidine deoxyribonucleoside diphosphate metabolic process
The chemical reactions and pathways involving pyrimidine deoxynucleoside diphosphate, a compound consisting of a pyrimidine base linked to a deoxyribose sugar esterified with diphosphate on the sugar. (Gene Ontology, GO_0009196)
Genes: CMPK1, CMPK2, DTYMK

## positive regulation of sumo transferase activity
Any process that activates or increases the frequency, rate or extent of SUMO transferase activity. (Gene Ontology, GO_1903755)
Genes: UBE2I

## negative regulation of interferon-gamma secretion
Any process that stops, prevents or reduces the frequency, rate or extent of interferon-gamma secretion. (Gene Ontology, GO_1902714)
Genes: IL36RN

## positive regulation of trail biosynthetic process
Any process that activates or increases the frequency, rate or extent of the chemical reactions and pathways resulting in the formation of TRAIL, TNF-related apoptosis inducing ligand. (Gene Ontology, GO_0045556)
Genes: TNFRSF8

## lacrimal gland development
The process whose specific outcome is the progression of the lacrimal gland over time, from its formation to the mature structure. The lacrimal gland produces secretions that lubricate and protect the cornea of the eye. (Gene Ontology, GO_0032808)
Genes: FGF10, FGFR2, FOXC1, IGSF3, PAX6, RARG

## bergmann glial cell differentiation
The process in which neuroepithelial cells of the neural tube give rise to Brgmann glial cells, specialized bipotential progenitors cells of the cerebellum. Differentiation includes the processes involved in commitment of a cell to a specific fate. (Gene Ontology, GO_0060020)
Genes: ABL1, ABL2, GFAP, PLPP3, SHH, VIM

## negative regulation of endodeoxyribonuclease activity
Any process that stops or reduces the rate of endodeoxyribonuclease activity, the hydrolysis of ester linkages within deoxyribonucleic acid by creating internal breaks. (Gene Ontology, GO_0032078)
Genes: GZMA

## negative regulation of myoblast fusion
Any process that stops, prevents or reduces the frequency, rate or extent of myoblast fusion. (Gene Ontology, GO_1901740)
Genes: CFLAR, CXCL10, IL36G

## udp biosynthetic process
The chemical reactions and pathways resulting in the formation of UDP, uridine (5'-)diphosphate. (Gene Ontology, GO_0006225)
Genes: CMPK1

## pml body organization
A process that is carried out at the cellular level which results in the assembly, arrangement of constituent parts, or disassembly of PML bodies, a class of nuclear body; they react against SP100 auto-antibodies (PML = promyelocytic leukemia). (Gene Ontology, GO_0030578)
Genes: ETS1, HIPK2, PML, SUMO1

## response to tellurium ion
Any process that results in a change in state or activity of a cell or an organism (in terms of movement, secretion, enzyme production, gene expression, etc.) as a result of a tellurium ion stimulus. (Gene Ontology, GO_0046690)
Genes: HMGCS1

## somatotropin secreting cell development
The process whose specific outcome is the progression of a somatotropin secreting cell over time, from its formation to the mature structure. A somatotropin secreting cell is an acidophilic cell of the anterior pituitary that produces growth hormone, somatotropin. (Gene Ontology, GO_0060133)
Genes: GHRHR, POU1F1

## histone citrullination
The hydrolysis of peptidyl-arginine to form peptidyl-citrulline on a histone protein. (Gene Ontology, GO_0036414)
Genes: PADI2, PADI4

## protein insertion into mitochondrial membrane
The process that results in the incorporation of a protein into a mitochondrial membrane. (Gene Ontology, GO_0051204)
Genes: BAX, COX18, MOAP1

## positive regulation of l-dopa biosynthetic process
Any process that activates or increases the frequency, rate or extent of L-dopa biosynthetic process. (Gene Ontology, GO_1903197)
Genes: PARK7

## positive regulation of sphingolipid biosynthetic process
Any process that increases the rate, frequency or extent of sphingolipid biosynthesis. Sphingolipid biosynthesis is the chemical reactions and pathways resulting in the formation of sphingolipids, any of a class of lipids containing the long-chain amine diol sphingosine or a closely related base (a sphingoid). (Gene Ontology, GO_0090154)
Genes: CCN1, PLA2G6, PRKCD

## selenocysteine metabolic process
The chemical reactions and pathways involving selenocysteine, an essential component of glutathione peroxidase and some other proteins. (Gene Ontology, GO_0016259)
Genes: SEPHS2

## histone h3-k79 methylation
The modification of histone H3 by addition of a methyl group to lysine at position 79 of the histone. (Gene Ontology, GO_0034729)
Genes: DOT1L

## l-lysine transmembrane transport
The directed movement of L-lysine across a membrane. (Gene Ontology, GO_1903401)
Genes: SLC66A1, SLC7A2, SLC7A3

## mitochondrial membrane fission
Genes: DNM1L

## regulation of sclerotome development
Any process that modulates the rate, frequency, or extent of the progression of the sclerotome over time, from its initial formation to the mature structure. The sclerotome is the portion of the somite that will give rise to a vertebra. (Gene Ontology, GO_0061190)
Genes: SHH

## cellular organohalogen metabolic process
The chemical reactions and pathways involving organohalogen compounds, as carried out by individual cells. (Gene Ontology, GO_0090345)
Genes: POR

